Set: Hypoxanthine
Species: Homo sapiens
Database: Harmonizome dataset CTD Gene-Chemical Interactions
Description: A purine nucleobase that consists of purine bearing an oxo substituent at position 6. (Chemical Entities of Biological Interest Ontology, CHEBI_17368)
Link: http://ctdbase.org/detail.go?type=chem&acc=D019271
Set type: chemical
Association: gene-chemical associations by manual literature curation
Measurement: association by literature curation

Genes (7):
- ALPI (alkaline phosphatase, intestinal)
- BAX (BCL2 associated X, apoptosis regulator)
- BCL2 (BCL2 apoptosis regulator)
- CASP3 (caspase 3)
- MTR (5-methyltetrahydrofolate-homocysteine methyltransferase)
- NFATC1 (nuclear factor of activated T cells 1)
- XDH (xanthine dehydrogenase)
